response to superoxide
Homo sapiens, Gene Ontology annotations

Any process that results in a change in state or activity of a cell or an organism (in terms of movement, secretion, enzyme production, gene expression, etc.) as a result of a superoxide stimulus. Superoxide is the anion, oxygen-, formed by addition of one electron to dioxygen (O2) or any compound containing the superoxide anion.

Identifier: GO:0000303
Parent terms: is a response to oxygen radical
Child terms with annotated genes: cellular response to superoxide (15)
Aspect: biological process
Evidence codes: IDA direct assay; IEA electronic annotation; IMP mutant phenotype

Genes annotated directly (4):
- SOD1 (superoxide dismutase 1): involved in, IDA PMID:16790527
- SOD2 (superoxide dismutase 2): involved in, IMP PMID:16179351
- UCP2 (uncoupling protein 2): involved in, IEA
- UCP3 (uncoupling protein 3): involved in, IEA

Further genes annotated to more specific terms (13):
- ADPRS (ADP-ribosylserine hydrolase)
- APOA4 (apolipoprotein A4)
- ATP7A (ATPase copper transporting alpha)
- CCS (copper chaperone for superoxide dismutase)
- CYGB (cytoglobin)
- MB (myoglobin)
- MT3 (metallothionein 3)
- NOS3 (nitric oxide synthase 3)
- NQO1 (NAD(P)H quinone dehydrogenase 1)
- PARK7 (Parkinsonism associated deglycase)
- PRDX1 (peroxiredoxin 1)
- PRDX2 (peroxiredoxin 2)
- SOD3 (superoxide dismutase 3)
